Solanum demissum: curated Gene Ontology annotations
Source: UniProt-GOA
Evidence codes: IEP expression pattern; ISS sequence or structural similarity

chloroplast thylakoid membrane (cellular component, GO:0009535)
- O99019 (Light-induced protein, chloroplastic): located in, ISS

cellular response to light stimulus (biological process, GO:0071482)
- O99019: involved in, IEP PMID:10504562
